GTPase activator activity
Aspergillus nidulans FGSC A4, Gene Ontology annotations

Binds to and increases the activity of a GTPase, an enzyme that catalyzes the hydrolysis of GTP.

Identifier: GO:0005096
Synonyms: GAP activity
Parent terms: is a enzyme activator activity; is a GTPase regulator activity
Aspect: molecular function
Evidence codes: IBA biological aspect of ancestor; IEA electronic annotation

Genes annotated directly (4):
- ANIA_00439 (nitrogen permease regulating protein NPR2): contributes to, IBA
- ANIA_04598 (folliculin domain-containing protein): contributes to, IBA | enables, IEA
- ANIA_04862 (GTPase-activating protein RNA1): enables, IBA; IEA | contributes to, IEA
- ANIA_09413 (protein byrA): contributes to, IBA | enables, IEA

Genes annotated directly: enables, IBA (15):
ANIA_00281, ANIA_00573, ANIA_01980, ANIA_03094, ANIA_03735, ANIA_03752, ANIA_04537, ANIA_04890, ANIA_05407, ANIA_07444, ANIA_10355, ANIA_10743, flbA, rgsA, sec23

Genes annotated directly: enables, IBA; IEA (17):
- ANIA_06618 (GTPase-activating protein GYP7)
- ANIA_04274 (putative ARF GTPase activator (Csx2))
- rgd1 (putative Rho GTPase activator (Rgd1))
- ANIA_04998 (protein gapA)
- ANIA_05677 (GTPase-activating protein RGD2)
- ANIA_02222 (GTPase-activating protein GCS1)
- ANIA_03746 (putative Rho GTPase activator (Bem2))
- ANIA_05787 (GTPase-activating protein BEM3)
- ANIA_07650 (putative Rho GTPase activator (Sac7))
- ANIA_01931 (stromal membrane-associated protein)
- ANIA_01629 (putative GTPase activating protein for Arf)
- ANIA_01025 (putative Rho GTPase activator Rga)
- ANIA_09463 (putative Ras GTPase activating protein)
- ANIA_00108 (tubulin-specific chaperone D)
- ANIA_06590 (putative GTPase activating protein (Tsc2))
- ANIA_04036 (uncharacterized protein)
- AN11010

Genes annotated directly: enables, IEA (9):
ANIA_03678, ANIA_06033, ANIA_07576, ANIA_04314, ANIA_05920, iml1, ANIA_06067, ANIA_10140, ANIA_01280
